Organism: Saccharomyces cerevisiae S288C
Source: Saccharomyces Genome Database phenotype annotations

Genes whose perturbation gives this phenotype (2):
- DLD1 (D-lactate dehydrogenase): null, classical genetics, increased intra- and extracellular levels of lactate PMID:26774271
- DLD2 (D-lactate dehydrogenase): null, classical genetics, increased extracellular levels of lactate; no change in intracellular levels PMID:26774271

Phenotype: chemical compound accumulation: increased ((R)-lactate)
Parent terms: is a chemical compound accumulation: increased
